GO term: protein tag activity
Species: Dictyostelium discoideum
Database: Gene Ontology annotations
Description: A molecular function exhibited by a protein that is covalently attached (AKA tagged or conjugated) to another protein where it acts as a marker, recognized by the cellular apparatus to target the tagged protein for some cellular process such as modification, sequestration, transport or degradation.
Identifier: GO:0031386
Synonyms: protein tag; ubiquitin-like protein modifier
Parent terms: is a molecular tag activity
Aspect: molecular function
Evidence codes: IBA biological aspect of ancestor

Genes annotated directly: enables, IBA (20):
- ubqB (ubiquitin/ribosomal protein L40 fusion protein)
- ubqO (hypothetical protein)
- nedd8l1 (neddylin-like protein)
- ubqF (hypothetical protein)
- DDB_G0283737 (hypothetical protein)
- nedd8 (ubiquitin-like protein Nedd8)
- ubqJ (hypothetical protein)
- atg12 (autophagy protein 12)
- ubqC (ubiquitin/ribosomal protein S27a fusion protein)
- DDB_G0282161 (ubiquitin-like protein)
- ubqI (hypothetical protein)
- DDB_G0267886 (hypothetical protein)
- ubqA (hypothetical protein)
- DDB_G0282441 (hypothetical protein)
- ubqN (hypothetical protein)
- ubl5 (ubiquitin-like protein 5)
- nedd8l2 (neddylin-like protein)
- ubqH (hypothetical protein)
- ubqD (hypothetical protein)
- ubqG (hypothetical protein)
